Organism: Homo sapiens
Source: Harmonizome dataset NURSA Protein Complexes
Set type: protein complex
Association: protein-protein complex associations by identification of protein in complex recovered using IP-MS
Measurement: protein complex by immuno-precipitation followed by mass spectrometry

Genes (371):
RFC3, GATAD2A, ATR, HSP90B1, SND1, ARHGAP1, U2AF1, RPS13, RPL36, PABPC3, NFATC2IP, YRDC, IPO5, DIAPH1, RAVER1, HSPA2, S100P, HNRNPC, CLASP2, LRRC40, ABHD14B, RPL10A, USP28, TCP1, GTF2I,
DIAPH3, NIBAN2, UBA5, TRIP13, TARDBP, PRPF8, XRCC6, TNPO1, GMPS, DDX46, KIFC1, HNRNPK, RBBP5, RPL29, SCRIB, HNRNPU, PRPH, HELLS, COPZ1, TRIM28, GATAD2B, RFC2, PAPSS2, SCAF8, CNOT1,
SNRPD3, CUL4A, HDLBP, TBC1D15, KCTD15, RPL7, RPL18P4, NUP93, PLIN3, PDS5A, DDX39A, EIF4A1, DDX19A, RPLP0, DYNC1I2, EXOC1, CSE1L, DDX6, NDRG1, SEPTIN7, ATXN10, SAR1B, TCOF1, SRP14, GNPDA1,
AHNAK, SLX9, HNRNPA1, MTA3, ALPI, HRNR, RPL13, RUVBL2, LMNA, TTN, PUF60, VCL, GCN1, DCD, ELOB, RPA1, EPRS1, DHX15, TNPO3, LDHA, RPS4Y1, RPL21, CHD4, HEATR5A, SSRP1,
DDX5, ARF4, ACTG2, ACTC1, RPL19, SNRNP200, PLEKHA2, CCAR2, ACTL6A, DDX3X, CAND1, HSPD1, AKAP8L, MLH1, EHD1, MSH6, RXRB, DSG1, TUBA3E, XPO1, SQSTM1, HSF1, RPL24, RPS18, RRM2,
MYH9, PRKAA1, MAD2L1BP, PDE3A, TUBB7P, SMC1A, SHOC2, PPP2R1A, DNM2, RACGAP1, CCNB1, KIF11, HSPA8, TAGLN3, TJP1, UBA52, RANGAP1, DDX17, SEPTIN2, ARL1, HAT1, UBE2M, CLASP1, SNX8, HLTF,
EEF1E1, TUBB, CCT8, MAD2L1, MAP2K1, PKM, CNOT11, CCT7, RFC4, SFPQ, SMAD3, PUM1, H2BC10, XRN2, LIMCH1, ECPAS, HSPA9, MTA2, COPG1, TUBA1B, HNRNPH2, CCT5, H2AC7, ARCN1, RPS25,
API5, IQGAP2, EFTUD2, TLN1, UBE2K, NONO, CCT2, EXOC4, TUBGCP2, IPO9, SMARCB1, PRDX6, FOXD2, KCTD3, IQGAP1, GPN1, ARMC7, UBE2N, RPA2, EEF1A1, SEPTIN9, RPS4X, XPO4, MRE11, ACTG1,
ENO1, MATR3, RPL30, UBE2Z, ARHGEF2, MAD1L1, ANLN, TUBB4B, ARF5, SPR, C4B, KIF5C, UBA1, YWHAE, RPL31, ANAPC7, DDX50, NUP155, USO1, ACTB, SMARCC1, MTOR, BABAM1, EIF4G2, RPL14,
DYNC1LI2, FHL3, COPA, RIF1, RPS14, YWHAG, MAP2K2, RPL11, NUMA1, CNOT9, RABEP1, SNRPE, MAGED2, PRPF19, CCT6A, HCFC1, RPL7A, RPS6KA4, NOLC1, SYMPK, RPLP2, DYNC1LI1, CHD5, IRF2BP1, ARFGAP3,
RABGEF1, MTA1, CDKN2AIP, WNK1, TFG, PPIB, AHSA1, RRN3, SMC3, HSP90AB1, HDAC2, SMC4, WRNIP1, BAG2, INTS1, VPS50, TPR, KPNA1, PLOD3, PAXIP1, DNM3, RPS8, GAPDH, CKAP5, S100A4,
ANXA7, PCBP1, PABPC4, PTBP1, KIF23, SNX3, TRIM33, CNN2, RBBP7, EIF4G1, AFG2A, NFIC, HSP90AA1, PFKP, HDAC1, TOP2A, SMC2, RUVBL1, S100A6, SMARCA4, KIF2C, HSPA1B, PCBP2, HUWE1, HNRNPM,
NUDC, PKD1, UBE2NL, GAPVD1, RPS6KB2, RFX3, VIM, NCAPG2, NELFB, ABCF3, RPS19BP1, VPS52, SHC1, PHGDH, TXN, KHDRBS1, STK25, RPL18, PDCD6IP, DNAJA1, FAF1, KPNB1, INTS3, SMARCE1, PSMC5,
MUTYH, KPNA5, H2AC8, RPS7, PRDX1, GIGYF2, NELFA, PCBP3, RFX5, SCAF4, DNM1L, TPI1, RFC5, STAG2, HSPA5, TUBB6, EIF4A2, HNRNPD, PCMT1, GALNT10, RPS16, DYNC1H1, HSPA6, SEC16A, NTPCR,
FLYWCH2, GTF3C2, EIF4A3, CCT4, STAT5B, MSH2, EEF1A2, H4C16, HSPB1, RAD50, PARP1, OXSR1, FASN, DSP, TUBA1C, CTNND1, ORC6, CCT3, HSPA1L, NELFCD, TUBB2A

Set: BL1462 (MAD2L1)
